Organism: Homo sapiens
Source: Harmonizome dataset Pathway Commons Protein-Protein Interactions
Set type: interacting protein
Association: protein-protein associations from low-throughput or high-throughput protein-protein interaction data
Measurement: association by data aggregation

Genes (2):
HPS1, RAC1

Gene list: HPS4
Hermansky-Pudlak syndrome 4. This gene encodes a protein component of biogenesis of lysosome-related organelles complexes (BLOC). BLOC complexes are important for the formation of endosomal-lysosomal organelles such as melanosomes and platelet dense granules. Mutations in this gene result in subtype 4 of Hermansky-Pudlak syndrome, a form of albinism. Alternative splicing results in multiple transcript variants. [provided by RefSeq, Aug 2012] (NCBI Entrez Gene Database, 89781)
Link: http://www.ncbi.nlm.nih.gov/gene/89781
